Organism: Homo sapiens
Source: Harmonizome dataset GO Biological Process Annotations 2023
Set type: biological process
Association: gene-biological process associations from curated gene annotations
Measurement: association by literature curation

Genes (43):
ACTA1, ANHX, CAV1, CAV2, CFLAR, CSRP3, DMD, EGR2, FOXL2, IGSF8, KLHL40, KLHL41, LEMD2, LMOD3, MEF2C, MSC, MYF5, MYF6, MYH7B, MYL11, MYL6, MYL6B, MYLK2, MYOD1, MYOG,
MYORG, MYOZ1, MYOZ2, POPDC1, POPDC2, POPDC3, PPP3CA, PPP3CB, RYR1, SELENON, SIX1, SIX4, SKI, SVIL, TAFAZZIN, TCF21, VRK3, ZBTB18

Set: skeletal muscle tissue development
The developmental sequence of events leading to the formation of adult skeletal muscle tissue. The main events are: the fusion of myoblasts to form myotubes that increase in size by further fusion to them of myoblasts, the formation of myofibrils within their cytoplasm and the establishment of functional neuromuscular junctions with motor neurons. At this stage they can be regarded as mature muscle fibers. (Gene Ontology, GO_0007519)
Link: http://amigo.geneontology.org/amigo/term/GO_0007519
